Organism: Homo sapiens
Source: Harmonizome dataset PFOCR Pathway Figure Associations 2023
Set type: pathway

Genes (7):
EGF, IL6, NCAM1, OAS1, OAS2, STAT1, STAT2

Gene list: PMC2848030__F6
How the presence of virus acts on innate immune system components, i.e (Pathway Figure Optical Character Recognition, )
Study: PMC2848030
Link: https://pfocr.wikipathways.org/figures/PMC2848030__F6.html
